Set: DUSP6
Species: Homo sapiens
Database: Harmonizome dataset DEPOD Substrates of Phosphatases
Description: dual specificity phosphatase 6. The protein encoded by this gene is a member of the dual specificity protein phosphatase subfamily. These phosphatases inactivate their target kinases by dephosphorylating both the phosphoserine/threonine and phosphotyrosine residues. They negatively regulate members of the mitogen-activated protein (MAP) kinase superfamily (MAPK/ERK, SAPK/JNK, p38), which are associated with cellular proliferation and differentiation. Different members of the family of dual specificity phosphatases show distinct substrate specificities for various MAP kinases, different tissue distribution and subcellular localization, and different modes of inducibility of their expression by extracellular stimuli. This gene product inactivates ERK2, is expressed in a variety of tissues with the highest levels in heart and pancreas, and unlike most other members of this family, is localized in the cytoplasm. Mutations in this gene have been associated with congenital hypogonadotropic hypogonadism. Alternatively spliced transcript variants have been found for this gene. [provided by RefSeq, Jan 2014] (NCBI Entrez Gene Database, 1848)
Link: http://www.koehn.embl.de/depod/showp.php?gene=DUSP6
Set type: phosphatase
Association: substrate-phosphatase associations from curation of literature and protein informatics databases
Measurement: association by data aggregation

Genes (1):
- MAPK1 (mitogen-activated protein kinase 1)
